Organism: Pseudomonas aeruginosa PAO1
Source: Gene Ontology annotations
Aspect: molecular function
Evidence codes: IBA biological aspect of ancestor; IDA direct assay; IEA electronic annotation; IMP mutant phenotype

Genes annotated directly (7):
- wspE (chemotaxis sensor/effector fusion protein): enables, IBA; IEA
- PA5484 (two-component sensor): enables, IDA PMID:9218420; IEA; IBA
- fimL (hypothetical protein): enables, IBA
- PA1611 (sensor/response regulator hybrid protein): enables, IDA PMID:16182517; IEA; IBA
- pprA (two-component sensor PprA): enables, IDA PMID:12499175; IEA; IBA
- parS (two-component sensor ParS): enables, IMP PMID:20547815; IEA; IBA
- PA3271 (two-component sensor): enables, IDA PMID:22168309; IEA; IBA

Genes annotated directly: enables, IEA; IBA (40):
algZ, amgS, aruS, bfiS, bfmS, cbrA, chpA, ercS, ercS', fleS, gacS, kdpD, mifS, narX, ntrB, PA0178, PA0600, PA0930, PA1158, PA1243, PA1336, PA1458, PA2177, PA2524, PA2571,
PA2583, PA2882, PA3044, PA3078, PA3191, PA3206, PA3462, PA4036, PA4398, PA5165, pfeS, phoR, pilS, retS, rocS1

Genes annotated directly: enables, IEA (17):
PA2824, PA1396, PA4886, PA4112, bphP, copS, eraS, PA2480, roxS, PA4380, PA0757, creC, PA1438, PA2656, pmrB, ladS, phoQ

GO term: phosphorelay sensor kinase activity
Catalysis of the phosphorylation of a histidine residue in response to detection of an extracellular signal such as a chemical ligand or change in environment, to initiate a change in cell state or activity. The two-component sensor is a histidine kinase that autophosphorylates a histidine residue in its active site. The phosphate is then transferred to an aspartate residue in a downstream response regulator, to trigger a response.
Identifier: GO:0000155
Parent terms: is a protein histidine kinase activity; is a molecular sensor activity
